Organism: Homo sapiens
Source: Enrichr library DisGeNET
Set type: genes associated with a disease
Resource: https://www.disgenet.org

Genes (146):
ABCB1, ABHD5, ABL1, ADAMTS13, AHI1, AHR, AHSP, AKT1, ALAD, AR, ATRX, BCL11B, BCL2, BCR, BIN1, CARD16, CARD9, CCL3, CCNA1, CD34, CD6, CDKN2B, CEP170B, CKB, CLDN1,
COX8A, CREBBP, CSF1, CSF2, CSF3, CTLA4, CTNNB1, CXCL12, CXCR4, CYBB, CYP2A6, CYP2C9, CYP2J2, CYP4V2, DERL1, DNMT3A, EGFR, EGR1, EIF4E, EP300, ETV6, FADD, FANCA, FANCC, FAS,
FCGR1A, FCRL2, FGFR1, FIG4, FLT3, FST, FUT1, GAR1, GATA1, GFI1, GFI1B, GLB1, GOLPH3, GSTK1, HAX1, HBB, HBG1, HFE, HLA-DPB1, HLA-DRB1, HLA-E, HNRNPK, HOXD13, HSPA9, IFNGR1,
IGF1R, IL1B, IL3, IL9, IRF4, ITGAM, JAK2, JAK3, KIT, KLF1, KMT2A, KRT19, LMAN1, LOC102724594, MCFD2, MERTK, MPO, MSH2, MTHFR, MTR, MTTP, NFKBIA, NRAS, OPN1LW, PAFAH1B1,
PAG1, PBX1, PCBP4, PCNA, PDGFRA, PIGA, PRL, QRSL1, RAC2, RIN1, RPS19, SAR1B, SBDS, SEC23B, SERPINA6, SERPINE1, SF3B1, SH2B3, SLC4A1, SLCO6A1, SOAT1, TAC1, TBC1D9, TEK, TET2,
TFRC, TLR9, TNIP1, TP53, TRADD, TSPO, TSPY1, TSPY10, TSPY3, TSPY4, U2AF1, VEGFA, VKORC1, VWF, WRN, WT1, XK, YBX1, YWHAE, ZAP70, ZFAND2B

Gene set: Hematological Disease
